Organism: Homo sapiens
Source: Harmonizome dataset DGIdb Drug Targets 2026
Set type: drug
Association: protein-drug associations by data aggregation and curation
Measurement: association by data aggregation

Genes (11):
PLA2G2A, GGT1, PTGS1, PTGS2, CYP2C9, CYP2C19, CYP1A2, CYP2D6, BAZ2B, CYP3A4, KDM4A

Gene set: PIROXICAM-BETA-CYCLODEXTRIN
Link: https://dgidb.org/results?searchType=drug&searchTerms=PIROXICAM-BETA-CYCLODEXTRIN
